PMC9636786-12935 2022 2740 MOESM2 ESM.xlsx-Diff Exp PEO1 MI Vs DMSO-Table S1C Differentially Expressed Transcripts In PEO1 Cells Following MI-136 0 8Μm Treatment For 9 Days MITF
Homo sapiens, Enrichr library Rummagene transcription factors

Study: PMC9636786
Set type: gene sets mined from supplementary tables of open-access papers
Resource: https://rummagene.com/

Genes (1750):
PPP1R16B, UGT2B11, TLE4, BICC1, PHLDB1, TPM4, SLC6A6, STAC, FCRLB, UNC5A, SH3BP4, EFR3B, EFEMP1, TFAP2C, UCP2, PPDPF, ANKLE2, PDE7A, ITGA11, TNFSF10, LBH, H2AX, SPDL1, DEPDC1B, BDH1,
CYBA, NDC80, ERG, S100A5, FANCD2, DYSF, KANSL3, ATP1B1, IVL, ADAMTS18, PTP4A3, HOMER2, LIN7A, PTCHD1, STAT6, FN1, DAP, STON2, NRP1, SLC25A10, PSG3, PCDHB4, TMPRSS2, FAM107B, GASK1B,
PAX9, PRKACB, SRI, PTPRE, CKAP2L, NAPEPLD, TRIB1, AARS1, DSCAML1, SLC2A14, DIP2B, H1-0, CALCOCO1, SLC9A2, CCDC33, USH1G, LAMC1, WT1, PFKFB4, NSG1, NOTCH2, PDK4, TMEM47, SYNE3, AKR1B10,
WNT5A, TRANK1, TGFBI, ADGRF1, ATP6V1C2, COL6A2, CCDC34, LPIN2, MPIG6B, DLGAP1, APOBEC3F, CHRFAM7A, ONECUT2, EML4, SLC37A1, NRSN2, TRAIP, PCDHGA6, ATP1A1, MMP24, GNAZ, TRIM25, SULF2, PSORS1C2, DUSP6,
SHC1, TNS3, AKAP13, CLIP1, ETNK2, PPP1R14C, H2AZ2, BBOX1, SULT2B1, SLC9B2, ELOVL6, FGFR3, UGT2B10, PLXNA2, DCPS, H4C1, H2BC11, MMP7, KIF1A, RBBP8NL, GALNT12, FAM20A, TGIF1, KLK6, DLGAP5,
ATP9A, AHCYL1, TSC22D2, H1-3, ATP8A2, KHDRBS3, KIF23, MORC2, HS3ST1, ADCYAP1, SNX30, CYP24A1, SOCS5, SYT7, GSTCD, ARHGAP26, ARL6IP1, FBXO32, CLDN4, TMEM43, COL13A1, HROB, CASK, NIPAL2, RBMS3,
CSMD2, KCNF1, TAGLN, IRX4, ANKRD1, PBX1, BAIAP2, STAG1, RBM47, PDZK1P1, LIN52, PLD1, RAB19, EXT1, PHACTR4, RUMY1, PLXNA1, LMNB1, TSGA10, SDC3, TSPAN1, CDCA8, OAF, PRKG1, C3,
ENC1, MSX2, ATP5MC3, IL1R2, MPPED2, TM2D3, KLHL24, BECN1, TPX2, TGFB1, ADAM9, PLAT, FAP, TGFB2, EYA2, TCHH, ITGB6, PLEKHA6, ARF6, NECTIN1, ARL4C, MIDEAS, H2AC12, CHRNA7, RSPO4,
FGF13, ACSL5, CLDN8, TCF7, PLXNA4, LBHD1, SRMS, MALT1, NEK11, NABP1, CEACAM1, NPY1R, S1PR3, RRAGD, CALHM3, ADRB1, TBC1D16, NCAPG2, SMAD9, ACSL3, SYT11, DNASE2, CHKA, GLIS3, MACIR,
SLC25A27, PKP1, CIT, RAI2, CALHM2, LOXL4, CDCA2, UBASH3B, TEX2, PPP4R4, CCN3, OAS2, RHEBL1, SV2A, LRRN2, BAG2, ARAP3, SHANK1, PTPRH, MAP4K2, TMEM61, DPF3, TGM2, SGO2, BHLHE41,
MAGI3, B3GNT3, ABCA1, SHC3, SDC1, PRMT2, LRG1, SHC4, WDR91, GBP3, PCGF3, CLDN11, NGFR, OSMR, GTF2IRD2, PCMTD2, TMEM131L, ERCC6L, COL8A1, SLC26A2, IL22RA1, ZNF718, CCDC69, OVOL2, RAD51AP1,
CA9, ABI3BP, NLRC5, ARHGEF39, CFI, RAB11FIP1, PTPRU, SLC35B4, SLC35B3, AMIGO2, PLXDC1, RHOF, CLSTN2, SIRPB1, BMP6, FZD2, SLC13A5, CTIF, RNF144A, TEDC2, FPGT-TNNI3K, CLIP4, SRSF6, LRRC42, ALPG,
SPOCK1, PRKCSH, H2BC5, C1S, GCHFR, S100A9, SVIL, TLR6, RNFT2, GPR19, SLIT2, CAPG, NOVA2, CDK2AP2, SPATS2L, BEX2, PCDHB11, EPS15, ANKRD33B, TRHDE, SEMA4B, NPTX1, TBX18, FAM167A, EPB41L4A,
RIOK1, DNAAF3, NME4, PKHD1L1, TXNIP, GPCPD1, DUSP14, SERPINE2, MMP15, PDIA3, B4GALT5, KLF9, NEURL1B, PIMREG, SNED1, CARD11, METTL21A, DDB2, NKD1, NOMO1, PDZD2, GPX3, CSPG4, TSPAN13, DNMT3B,
KIFC1, SLC15A2, ROBO4, SDCCAG8, MMP2, GFOD1, H3C14, SYT13, NPR1, RBPMS, FAT3, DIDO1, BLM, LDLR, TUT4, CCNA1, ALDH3B2, RARB, LAMB1, IGFBP3, SLC4A4, BNC2, ESYT2, SERINC5, PLEKHS1,
FRMPD3, EME1, CACHD1, HMCN1, IGFBP5, HECW2, MYO9A, B3GNT2, ABLIM3, P3H3, MAP1B, SEMA4A, TFCP2L1, MAP2K5, KLK7, VWDE, EPC1, H4C8, CCSAP, GBP1, PCDHGC3, NOL8, NET1, TGFB1I1, KCNK3,
ATP10A, PLSCR1, CSF1, SERTM1, MYBL2, ITGA4, ARRDC4, KCTD21, ZNF726, NR4A1, MAST4, ATAD2, PCNX4, GEM, ASF1B, SLC40A1, CDHR1, FOXP1, TMEM273, ABHD5, RIMS4, ZNF488, DNAH2, AVPI1, BUB1B,
SRRM3, TUBA1B, ATP6AP1, RALGAPA2, EPB41L1, MALL, SLC6A9, BMP7, H2AC25, EPHX1, NCCRP1, YARS1, DICER1, NRG1, MBLAC2, ARRB1, ENTPD2, LNX1, SLC35B1, UBE2QL1, KCNIP3, SACK1D, STK36, PPM1H, LRATD1,
PSG7, FOSL1, MDGA1, ZNF208, RCN1, IDH2, PDCD4, CDC20, RNF10, TPM1, SLC1A1, PTPN21, PNMA2, CCNF, HEXB, NFATC2, GALNT13, N4BP2, ADAMTS15, FYCO1, SLC12A6, EXD2, MAP7, SHCBP1, KLK1,
TMEM51, ULBP2, TBC1D2B, GLS2, CD40, DAPK1, ADGRE5, ADGRG1, MTFR2, INPP4B, GPRC5C, MAP3K9, IQGAP3, SRGAP3, CENPF, LRRC15, NOPCHAP1, DSC3, PODXL, JCAD, PIGK, ZBTB7C, NR5A2, FBLN1, SNTA1,
NSD2, H4C13, PEMT, HRH1, EPB41L3, CAPSL, SIRPG, DNER, DNM1, ROBO3, EID1, MN1, MAP1A, GUCY1B1, PSG4, GLS, PRIMA1, MPV17L, QTMAN, ST3GAL4, REXO2, FOLH1, RSPO3, UPP1, ZWINT,
LYN, IQGAP2, LMCD1, SPRY4, KIF1B, FAH, ETV4, RGS7, CASP1, CYB5R2, TMPRSS4, H2AC4, NAGA, SPC25, WDR62, AKR1B15, COL12A1, LAMP1, MAT2A, APOLD1, TSHZ1, CPA4, JMY, ABCC4, TPD52L1,
CHST5, TNFRSF21, SLCO3A1, BZW1, SYNJ2, CYRIA, SPC24, TF, LOXL1, B4GALNT1, YIF1B, INSYN1, DIAPH3, DUSP4, SLC2A9, PABPC4, TSC22D3, TSPAN12, ERICH3, OTUD4, KIF4A, PDZK1, PSAT1, CPE, DPYSL3,
SLC25A29, NEIL3, DUSP5, DYRK1B, KCNJ11, NTNG1, GGH, CAMK4, NOMO3, ZNF467, TLN2, SMAP2, TNFAIP3, BMAL1, NPAS2, DCAF8, PIK3R3, CYB5R5, UBE3B, BACE1, H4C9, ANGPTL4, GOT1, MYBL1, CTSO,
RNF26, TSPAN15, ALDH1L2, PRR15L, FANCB, IGFBP6, C1RL, WLS, SDC2, CDH6, ZNF107, CCNA2, PKD1L2, ERBB4, CDKN2D, RAD21L1, GRK5, RUMY2, ATP2B4, EFNB2, CCDC3, CABP7, TRPV6, UGT2B7, PER2,
PDLIM1, CNNM2, IFFO2, VCL, DENND2B, TMEM74B, PNMA3, ABLIM2, TRPV3, PPP1R9A, PARVA, NEK2, CKB, MET, ATP6V0A2, RRM1, TUFT1, MTHFD2, FOXC2, LXN, FGF2, RASSF2, DACT1, OTULINL, TOP2A,
CEP68, TRIO, ARID5B, H4C5, RNF144B, FREM2, CEACAM6, DTX3L, HIP1, PDE7B, SH3BGRL3, MORC4, TSHZ3, CEP152, L1CAM, SHROOM4, RASAL2, DEPDC1, APOBEC3D, RERG, ICAM1, CNTN3, ADAMTS3, NAXE, SPAG5,
FOXM1, TRIM44, SP110, HTR1D, ZBTB35, LEMD1, YPEL3, PCDHB12, MAP3K1, ITGA2B, NR3C2, WNT8B, RABEPK, ST8SIA5, ELF1, SLC2A13, NUDT8, PIAS3, DLX3, TTC39B, KLHDC8A, SEPTIN3, DUSP16, PTGR3, GABRE,
ABCA4, ZNF729, CIITA, NYAP2, CDT1, TMCC3, POU2F3, PDK3, RNF224, DPP4, DDIT4L, PRR11, RAB39B, CYP2S1, MYRIP, CLCF1, CFB, ESPL1, SOX9, STMN1, RHOBTB3, AZGP1, RASL11A, EPB41, NRP2,
TUBG2, EFNA1, RCC2, FANCI, SCN5A, EEF2K, RUMY3, ZFYVE26, KNSTRN, STK39, AXIN2, PRKCA, ZNF235, ADGRL3, DTNA, PROM1, CYBRD1, UNC80, SH3KBP1, COL23A1, ST6GAL1, REEP4, ABHD3, ANKDD1A, ZNF708,
GABPB2, ZNF121, CEBPA, FXYD6, PITPNM1, BAIAP2L2, PDGFC, FAM8A1, PCDH10, NIPSNAP1, OSR2, H2BC26, PODNL1, DCBLD1, KLF13, GAS2L3, USP54, TUBA1C, CDA, E2F7, CDK6, CLEC18B, FOLH1B, SOCS3, NOX4,
KIF20B, ITM2C, MT1X, ST8SIA1, EPB41L4B, CCDC170, NCOA4, ITGB3, CAP2, PMAIP1, NEMP1, FGFBP1, AMMECR1, SSR4, H2AC8, MYOZ3, OSBPL10, LRP12, SLC39A8, RIMBP2, CREB5, BRINP2, SEMA3C, GPR39, MGLL,
CLEC18A, PRELP, UGT2B28, SOX4, PLCE1, AGT, KCNB1, CENPN, TNFSF15, LINGO1, H2BC13, KIF4B, NAB1, PIK3R1, TIMP3, AVIL, GNL3L, PHLDA1, KNL1, MSRB3, SH2D6, SIX1, PTX3, CHN1, HOXA1,
ANKRD22, KPNA2, KIAA0825, LRRK1, NSFL1C, UTRN, NEK9, SLC27A2, SLC22A5, STC2, SNN, NUP50, ARHGAP1, BRD2, PSG9, CX3CL1, SYN2, CDON, PRR16, PEG10, DLL1, PPP1R3B, ASTN1, ETV5, SH3PXD2B,
CUBN, EGR1, TIMELESS, UGT2B17, PCDHGA11, ANK1, CEMIP, RUFY3, UBE2C, VWA5B2, GJA5, DST, PPFIA4, FNBP1L, TSPAN5, CATSPERB, CDC25C, GMPR, BIRC5, PBLD, POLR3C, CCDC150, ADGRV1, NDUFS8, CERK,
MANF, TNFRSF11B, EGR3, BCR, PDE5A, AKAP12, GUCY1A2, SHMT2, AKNA, STOM, C2CD5, ADAMTSL3, APOL6, MINDY1, DRAP1, APOBEC3B, TFAP4, MAX, DNAJC22, FOXC1, SPTB, PLEKHA4, RDH10, UBE2S, SOCS2,
LGALS1, VPS37D, TUT7, ELFN2, BMP3, MFGE8, VTCN1, GPC6, PSTPIP2, SLC11A2, HASPIN, UGT2B4, INSYN2B, MARCHF1, CDK14, CHRNB1, SSPN, PGAM5, STXBP6, GARIN1B, KRT4, EMP2, ANKRD10, FAM107A, FGFR2,
INCENP, SIPA1L2, PHGDH, THBS1, GBP2, WNT6, NCOA5, CCBE1, CALD1, CEP85, CENPE, DCK, MECOM, CTNNA1, LURAP1L, ATOSA, MISP3, NKX2-1, PDE4DIP, SNX29, KIF2C, H4C3, PHLDB2, GOLIM4, LRRN4,
MLLT11, CPZ, ARSI, PCDHGA10, LONRF3, ADGB, IGDCC4, NALCN, PDIA4, WNT7A, CDCA3, SLC7A5, GFPT2, PRKCH, ST3GAL1, OSBPL1A, ARID3B, NDRG4, IL15, CDH4, KIF14, SCD, H4C6, PSG8, POLR1A,
MOXD1, UGT3A2, TMEM63C, TP53INP1, HPCAL4, DSC2, CENPI, IGSF3, SLCO5A1, CDYL2, RASSF9, LIPH, SNX29P2, ATOSB, SORCS2, FOXS1, KDM1B, N4BP3, OXTR, FUCA2, SLC6A12, SIPA1L1, H4C2, ITGAV, SPATA18,
ZNF91, RAB26, GRIP2, NFKB1, KLHL13, ADGRF4, CDKN3, QPCTL, ADCY2, ORAI1, UGT2B15, SYT2, EEF1A2, RRM2, SOCS6, MAP7D2, HOXB3, CCDC80, OVOL1, OTUD7B, DHRS11, LYNX1, PJA1, FAM13A, PCDH1,
AURKB, XXYLT1, LTBP2, ATP6V1E2, KCTD10, PCDHB15, LRIG3, SLC25A43, CEBPG, SLC8A1, DOCK10, SLC6A17, TTC39A, BUB1, TRIB2, PSG6, BAZ1A, GTF2IRD2B, UTP20, YBX2, SKA3, NADK2, HMGB3, PALD1, DLG4,
PABPC3, SLC44A2, ARHGEF28, SPIRE1, ANXA9, ZWILCH, PECAM1, GJB3, ZNF90, SLC34A2, CHI3L1, DHTKD1, H1-5, UPK2, BICD1, MSN, FUT2BP, MEF2C, CLCN5, RPL39L, GPHN, SREK1, KIF11, OLFML2A, ZNF99,
NCAPH, REXO5, GPNMB, H2AC21, GARS1, IRF2BP2, SCFD2, ADGRE2, RNF223, GREB1L, ERMAP, PRICKLE1, VPS26B, MAMDC2, XPO5, PPP1R1B, LIMCH1, PCDHGA9, RCAN2, MGAT5, NEK6, SDR16C5, ACBD7, VEPH1, SYDE2,
PPP1R12B, TRIM7, ZNF462, S1PR1, MCC, BAALC, C1R, SYT1, PCOLCE, CIP2A, SERPINB4, RTN4RL1, ISL1, MYD88, ZFP92, MEOX1, ANXA3, WSCD1, MUC5B, WASF1, GTSE1, PI4K2B, BCL6, NCOA2, TRIM45,
LRRC32, NMT1, SLC28A3, PMEPA1, SPNS2, PCDHGB4, CDK1, PDZD4, PCDHGA12, KRT6B, P3H2, ZNF595, SEMA5A, MAPK8IP2, CYP1A1, SEMA6D, TMTC1, BSG, TMEM107, PDGFRL, ABCA12, NEXMIF, DKK3, TMEM45B, GALNT16,
ZBTB46, MID1, TTC3, FAM131B, LGMN, SH3TC1, SNAI1, KIAA0040, TROAP, NCAPG, CHEK2, NECTIN4, RUSC2, MYRF, MYLIP, MAST1, PLEKHG2, SDK1, PBX4, CFLAR, NTF3, RFWD3, TMEM59L, SC5D, ADGRG2,
RNF150, GNAL, ZNF732, SP6, BCKDHB, MCF2, UNC13A, LRCH2, CEP55, OLFML2B, BEX1, STAT3, SAMD5, BDKRB2, DHCR24, PWP1, PLCG2, PDLIM5, PAG1, MTR, EBF2, EYA4, MYL9, CRYAB, PIF1,
KIF20A, CNTN1, PEA15, PTPN3, ANGEL2, CRISPLD1, TTC7B, PPARGC1A, PDIA6, CCDC92, PRSS23, TMEM229B, KIF21B, RNF152, NEGR1, SEMA6B, FAM43A, NUF2, RHBG, HES2, SLC7A8, CCND1, ARHGAP42, INPP5A, PRDX6,
RYR2, RBM39, HMGB2, MT2A, AR, KIF15, AGPAT2, XKR4, MIB1, ZBTB1, KIAA1191, CKAP4, SNX19, MUC3B, FUT2, H4C11, ADA, HDDC3, KCNC3, BCAT1, DIRAS1, H3C2, TIMP4, SIRT5, ETS2,
MAD2L1, SLC2A5, CAPN5, FBLN7, VEGFA, POPDC3, NIN, RAB7B, ETV1, ARHGAP6, CCN2, JUN, CLGN, FNDC11, RESF1, NFASC, JARID2, DPP6, NRG2, COG2, ATP2C2, SLC1A4, PCDHGB6, SLIT3, GSAP,
KIF5C, POC1A, CRYBG2, ZNF483, IL7R, ZHX1, ABCG1, ATF6B, LGI2, PCDHA4, CBLB, PPP2R2C, PXDN, RASD2, FOLR1, CHST6, LZTS1, ULBP1, RTTN, PLSCR4, SLC1A3, NDE1, RFC5, NMU, ADRB2,
SLC7A11, H4C12, PSG1, FILIP1L, OAS3, FAM81A, NAV1, CPD, SLC26A5, WFS1, NEBL, ZNF117, HCN3, KANK4, ACVR2A, AURKA, PLPP5, KLF4, KCNH2, CYSRT1, NUAK2, DDX50, PHF19, ECHDC1, MPHOSPH9,
SIK2, ETFBKMT, TEAD2, CACNA2D2, CLEC18C, FMNL2, CAPN3, ST6GALNAC5, VIPR1, CAMK2B, ABHD8, AFAP1L1, RFFL, FLT4, LRRC4, PABPC1, NR1H3, CASD1, NOD2, BDKRB1, DARS2, DPYD, SGPP2, SLC4A8, ARHGEF4,
THRSP, ST6GALNAC2, SH3TC2, ADAM23, RMI2, ARTN, SIAH2, XDH, OTUB2, MORN3, UBL3, EEIG2, WDR54, MTERF4, BRCA1, HOXC8, CENPH, CENPO, PYCR1, ZNF618, USP38, FNDC5, MACROH2A1, MYT1, ME3,
SLC6A11, OLFM1, TMPRSS13, HMGN2, TMEM164, DHRS2, EPB41L2, LANCL3, SGO1, KCNS3, RSPRY1, INHBA, TGFBR1, PAWR, MARCKS, LUZP2, PCDHGA7, DKK1, GRIN2B, ABLIM1, PTPN13, SRCIN1, GOLGA7B, TNNT1, SLCO4A1,
SFRP1, HDAC9, SLC67A1, SUSD6, CENPL, TUBB4A, TNNI3K, RPAIN, PCDHGB8P, CYP4B1, H4C4, TOX2, CD180, CHST11, SEC14L2, ANLN, RMDN2, OMA1, NOVA1, FYN, DPYSL5, ABCC5, DRC11, RND3, GRAMD1B,
NCAPD2, TMEM205, CARS2, RIMS3, B4GALT4, NTAN1, STING1, NGEF, APOBEC3G, RARRES1, SPECC1, ESPN, UNC13D, LIPG, APOBEC3H, LONRF2, TMEM154, PI4KB, TTC9, CCN1, TACC3, NAGK, RGS3, ULBP3, GARIN1A,
NDRG1, GTPBP8, ANKRD13A, DOP1A, BOLA3, POLR1E, STRA6, SCNN1B, GABRQ, DIMT1, PRPF3, POGLUT1, SLC30A3, PDZRN3, SLC41A2, UGT3A1, HCFC1R1, LGR6, JAZF1, ALPI, CHAC1, RUMY4, NXPH4, SLITRK4, DCBLD2,
NES, LSM14B, HJURP, FAR2, LIPC, SFTPD, NEMP2, RHOBTB2, A2M, TIAM2, FCHO1, LMO1, PCDHGA5, IL1RN, SHPRH, WDHD1, RTN2, GINS4, F12, PACSIN1, PTPRR, ADRA2C, SKA1, TRIM27, ASCC3,
NOG, EPHA4, TIAM1, RBMS1, FYB1, HGSNAT, ILDR2, MB, CATSPER1, CYP1B1, LAMA3, IL1RAP, VSIG10L, SPINK5, SPTBN1, DLG3, SLC16A14, ITGA5, RPN1, DCAKD, ST3GAL5, ADGRA3, IRS1, SERPINB3, CCNB1,
CREBRF, ATG16L1, ZNF239, AREG, ASRGL1, FRAS1, EMX2, TACSTD2, KCNJ2, TDRKH, SYNPO, PADI1, TAFA3, DCUN1D3, GCLM, BBS12, TMED10, S100A4, BSN, MED30, SEZ6, CKS1B, SH2D4A, POPDC1, TENM3,
KCNG1, CD55, ITGAX, TRIP13, MTSS1, MARS1, TMEM150A, KLHL14, DLC1, IGF1R, SLC2A3, BRI3BP, H3C13, HOXA5, PIP5KL1, ADAM19, CACNG4, KRT6A, SLC4A10, PREX1, KCNV1, MIF4GD, ZNF385A, PNOC, LRRC75A,
MUC3A, RAB3IL1, SOD2, SLFN5, ABHD4, NCAPD3, TMEM270, SPX, H3C15, CST6, H2AC7, CACNA1I, VAV3, SULF1, CAPN8, ZNF728, DOCK2, TENM2, BRCA2, DAG1, AXL, EGF, MAB21L1, SIRT2, PIK3C2B,
SLC37A2, PIK3IP1, ADCY9, RAVER2, UGCG, C1QL4, SPOCK2, MAGEH1, COL4A3, TXLNG, TYMS, PCDHGB7, KIF13A, ORC6, CABLES1, SERPINA1, TSPAN18, PIANP, RFTN1, KCNQ3, SCNN1G, PROSER3, ADCY1, NCAM1, NOMO2,
GALNT14, OIP5, DESI1, SPTSSB, METTL25, UPK1B, DOK5, GALNT9, PBK, CYP26B1, NFX1, AMOT, CGNL1, SIAH3, TRNP1, GPSM2, CEACAM5, CLU, LYNX1-SLURP2, ISLR2, RAD51, OGT, KIF18A, NUDT1, PROM2,
TRPM8, RAP1GAP, BASP1, EFNA5, UTP25, THRB, H4C14, GALNT10, RNF19A, ALPP, RGS9, ZNF716, SLC22A23, CEACAM7, CP, PLCH1, BMP4, KLHL15, PELI2, ZNF490, DAAM1, NFIA, RNF122, CYP1A2, PITPNC1,
CA2, SEC14L1, GATA5, UTS2R, SLC25A35, C1GALT1, FOXRED2, ARHGAP11A, CSGALNACT1, TUBB4B, RACGAP1, FAN1, KRT78, PCK2, PROS1, PAQR5, SPIN4, ADGRL1, KCNK15, ADM2, RAB15, CENPA, PRDM8, SLCO4C1, FERMT2,
ID4, WWC2, GDA, PCDH19, GATA6, PTGES, COPG2, ATP8B2, DCDC2, ABHD11, GABRG3, IFT172, H4C15, KRT23, FZD5, POLQ, RNPC3, RAB6B, DIS3L, TUBA4A, MYBPH, MKX, PIP5K1A, NPTXR, TUBG1,
PLK1, HMMR, SOX18, PNP, MTBP, SLC7A6, SERINC2, PCDHGA8, TPST1, KRT6C, SESTD1, FANCM, ADRA1B, FBN1, SLC1A5, GABRP, EDEM1, SLC22A3, CCDC15, H4C16, FXYD6P3, ASTN2, TOGARAM1, RSL1D1, ALDH1A3
